# Hemangioma

Organism: Homo sapiens
Source: Harmonizome dataset DISEASES Text-mining Gene-Disease Association Evidence Scores 2025
Set type: disease
Association: gene-disease associations from automated text-mining of biomedical literature
Measurement: association by text-mining

A cell type benign neoplasm that has_physical_basis_in endothelial cells that line blood vessels and is characterised by increased number of normal or abnormal vessels filled with blood. (Human Disease Ontology, DOID_255)

Genes (873):
ACVRL1, PECAM1, GLA, CD34, ENG, VHL, GDF2, SYNGAP1, NF1, RASA1, EPAS1, SDHD, SLC2A1, SMAD4, HIF1A, EPHB4, SDHB, MEN1, KDR, CAMTA1, ELOC, TMEM127, KRIT1, BMP10, AFP,
SYP, ELOB, FGF2, MTOR, CUL2, TEK, F2, TGFB1, ENO2, RET, AKT1, VWF, CHGA, PIK3CA, CCM2, FLT1, OR2AG1, IFNA2, GNAQ, WWTR1, SDHAF2, TFE3, PTEN, TP53, IFNA7,
IFNA6, IFNA5, IFNA16, IFNA21, IFNA14, IFNA10, IFNA8, FLT4, IFNA13, IFNA4, TSC2, IFNA17, PDPN, PDCD10, F3, ALB, EFNB2, SDHC, EGLN1, CDH5, KRT7, SDHA, CD68, BMPR2, DLL4,
ANGPT2, GNA11, GNA14, IFNA1, SST, PIK3CG, EIF5B, PIK3CD, EPO, PIK3CB, KIT, CEACAM5, ARNT, NKX2-1, PDGFRB, KRAS, FOSB, CD99L2, NOTCH4, CD99, BRAF, CA9, MMP9, CTNNB1, MME,
PLAT, FLCN, PROX1, WT1, NF2, CRP, BMPR1A, PDGFB, MAP2K1, GPT, VHLL, SOX18, TGFBR1, FN1, JAG1, ADRB2, RBX1, ANGPT1, FH, IDH1, IL6, MYC, VEGFC, PAX8, EGLN2,
CDKN2A, REN, PGF, EGFR, FOXO4, HRAS, LYVE1, PROM1, FGF10, NOTCH3, FGF17, FGF5, FGF22, FGF6, NCAM1, FGF16, FGF4, FGF18, GFAP, FGF20, EGLN3, FGF8, FGF3, BCL2, FGF9,
FGF7, ACE, MAP3K3, GLMN, SMARCB1, FOXO1, ATRX, TSC1, PXDN, PXDNL, ACTB, ERCC6L, HEY2, F8, TCHP, NRAS, SMAD9, INS, NTRK1, GAST, NR2F2, TNF, CCND1, ANTXR1, GAPDH,
IDH2, CD8A, POMC, FUCA1, EGF, TGFA, IGF2, MGP, CALB2, SSTR2, VEGFD, PTPRC, IL1B, HEY1, HIF3A, NAPSA, ALK, YAP1, KRT20, PBRM1, ATP4A, MAPK3, ATP12A, CALD1, ESR1,
PIK3C3, PTPN11, PCNA, VIP, EWSR1, COL18A1, MMP2, SOX10, SHH, PGR, SMAD5, PDGFRA, ACVR1, RBPJ, GJA4, NOTCH1, FOXO3, SPRED1, ID1, PPY, KIF1B, FOLH1, TGFBR2, MYOG, FOXO6,
SETD2, BRCA1, CASP3, MAX, TIE1, CD4, IGF1, CXCR4, AGT, FOS, DAXX, PLG, MAP2K2, VEGFB, NOS3, SRC, MDM2, CDKN1B, STAT3, FOXC2, KRT19, EDN1, SERPINE1, GCG, LRP5,
MDH2, SHOC2, SMAD2, PNMT, CDH1, ERBB2, F7, THBS1, KRT5, STAT6, BMP4, FGFR1, ICAM1, JUN, CXCL12, BRCA2, ELN, SMAD3, AGGF1, SOS1, EPOR, SMAD6, VCAM1, CD274, MET,
STK11, AQP1, NRP1, MYH14, HGF, CD1E, CD1B, CDK4, TERT, PTH, CD1A, BMP6, RPS6KB1, CR2, VIM, IL2, SOX17, PAX2, RHOA, CCL2, LAMA2, CLDN5, BRK1, RASA2, MUTYH,
SLC25A11, IFNG, NAB2, CXCL8, JADE1, CCK, GPT2, NAGA, RNF213, ATM, SERPINC1, CD1C, SELE, EP300, KRT8, NES, FGF13, BMPR1B, ADRB1, GNAS, ACVR2A, IL10, KLF2, TAGLN, MYOD1,
H3-3B, POU5F1, SLC49A4, TNFRSF8, NRP2, ANO1, GPC3, PTCH1, COL4A1, CD1D, FOXC1, CHEK2, MSH2, CAV1, NPPB, THBD, CD163, ANXA5, TIMP1, APOE, KLF4, SOX2, ASPSCR1, MLH1, JAK2,
POLR2G, USP6, TG, P4HA1, CD44, BAP1, CREB1, ANGPTL4, USP33, MRS2, JAG2, CDH2, MITF, PPARG, MAML3, KDM5C, P4HA2, BMPER, ACVR2B, PMS2, GLB1, MYCN, CDH17, PTGS2, DICER1,
CSDE1, MSH6, NFKB1, FGF1, ITK, ETV6, PRKAR1A, BMP2, NOTCH2, SMARCA4, MGMT, ADGRA2, RHEB, CDKN2B, IL1A, FOXF1, BAX, MYOM2, MPO, AR, LOX, KRT18, SERPINA1, SNAI1, SALL4,
OLIG2, IGF1R, HNF1A, H3C12, COL4A2, FUCA2, FNIP1, ETV2, LZTR1, PTPRB, SLCO1B3, AMACR, APLNR, NGF, PRL, CDK6, ERG, DLL1, NTRK3, PKM, MMP1, MUC1, TGFBR3, ADRB3, CDX2,
KITLG, PDCD1, RAF1, EMCN, FUS, BMP7, CDKN1A, HIF1AN, CTLA4, HSP90AB1, SSTR5, FGF23, PTH1R, TGFB2, CDC42, TGFB3, MB, FGFR3, AKT3, HSP90AA1, MMP3, H3-5, H3-4, H3C13, SMAD7,
NFATC2, ITGB1, RASSF1, IL4, LDHA, NETO2, GLI1, PRKACA, ETS1, MAPK1, GJA5, KLK3, PRKACB, PRKACG, THY1, CCN2, GATA3, EPCAM, PLAU, TBX4, NFIC, PDGFC, COL1A1, PARP1, GSK3B,
SOS2, MTHFR, RAP1A, EIF4EBP1, PTPN14, VIPR1, EPHA1, ITGA2B, TMEM100, CKB, TAC1, CKM, RRAS, ZNF251, H3-3A, FBN1, TIMP3, TLE1, PLCG1, CSF3, PKHD1, SDC1, FGFR2, PIK3R2, TIMP2,
IL5, CKMT2, SNAI2, SPP1, SCT, ADAMTS13, TTR, SSTR1, ALPP, CKMT1B, TJP1, APLN, PAX3, PALB2, MMP14, BCL2L11, PIEZO1, FNIP2, GRB2, CA12, RPTOR, CALM3, ACR, GAN, SRY,
MLST8, ITGB3, PLEK, MMUT, PGK1, PANX1, TFEB, TLR4, OCLN, KNG1, UGCG, OFD1, MAF, DNAH8, KIAA1549, ARHGAP35, MCAM, DTX3L, CD5, PLEK2, ZEB1, KDM6A, SIRT1, CDK2, PLXND1,
SDHAF1, CYCS, PTHLH, PHC2, FHIT, USP20, MAML1, NANOG, CASP8, CDKN2C, GATA2, VBP1, SOX7, GHRH, CDKN1C, SGK1, RWDD3, PKD2, ABL1, NOX4, IL17A, MRAS, ITGB8, MYH11, SOX9,
FKBP1A, CALML4, CALML6, NUS1, CD79A, PIP, SELP, HOXD3, POTEF, CALML5, CALML3, EDNRA, FLI1, EIF2AK4, EZH2, BNIP3, FUT4, EIF2AK3, BCL2L1, AKT2, PORCN, LGALS3, DCAF4L1, CSF2, CLU,
HSPG2, OXT, DCN, EPHB1, CCNL2, CMA1, SKI, E2F1, GNRH1, AIF1, AVP, DTX1, ESAM, FGFR4, MYB, GLI2, RBFOX3, MMP12, ADM, THSD1, PIK3R1, PKD1, KMT2D, CREBBP, FES,
ARG1, ICAM2, RUNX2, CASP9, FLT3, CTSA, UCHL1, APP, SKP1, ETFA, CDKN3, SMURF1, DNTT, NEK8, EFNA1, CSF1R, COL3A1, UMOD, CUL1, CXCL10, BIRC5, SMTN, MANBA, S100B, FASLG,
SUFU, SHC1, RPS6KB2, CR1, PTK2, VTN, ITGAM, PDGFD, IGFBP3, GREM1, NFATC1, PRKAG2, ZNF112, FYN, OIP5, CLN5, CHRM3, ACTA2, SATB2, IHH, METTL3, TNNI3, IL13, NUTM1, ACVR1B,
SMARCE1, BDNF, TINF2, GJA1, PPIG, CSH2, KCNK3, PDK1, TBXT, SERPINA3, CCND2, A2ML1, SLC6A2, SCARB1, WTAP, B3GAT1, IFNB1, BCL6, ESM1, SP1, DSP, TH, FBXW7, STAT1, PAX6,
P2RY12, INSR, CNN1, CUL3, EZR, NFKBIA, CCL5, NEDD8, PFKFB3, S100A4, NOG, HSPA4, LMNA, HMOX1, PDGFA, CCBE1, SSTR3, GLUL, DEPDC5, SLCO1A2, ATP6AP2, COL4A3, PAX5, TIMP4, PI3,
FLNA, CYBB, POLR2A, GOT2, CYP2D6, DROSHA, BABAM2, AXIN1, HMGCR, AGTR1, TMEM11, GJC2, AXL, ARAF, B2M, CFL1, CA4, SPN, RICTOR, HP, HOXA9, NEK9, TFRC, TXN, KAT2B,
ELMO2, NRARP, MAPK7, SHB, HOXA5, ARID1A, PTGER4, MSN, WNT5A, VCAN, SCARB2, HK2, CDC73, TRIP6, NKX2-2, DVL1, ERVW-1, DNMT3A, ACE2, DNMT1, CSH1, FABP4, GRP, BPGM, ZNF814,
CP, EGFL7, ADAM17, CTC1, GIPC1, MAML2, CD36, THBS2, CYP3A4, C1GALT1C1, DLL3, FZD5, SEMA3F, ROCK1, HMGA2, DUOXA2, ZYX, PPARGC1A, HDAC9, CFL2, SFTPB, PRTN3, CBLN2, MFSD2A, GUSB,
BTK, CTSS, UNC5B, CHRD, NPY, PXN, DKC1, ANG, CYP2C19, FOXM1, IKBKB, MYBPC3, THSD7A, NIPBL, NPHP1, KIF3A, CD19, CA14, INSM1, GATA1, ROS1, RELA, HNF4A, RB1, RDX,
LEP, RTEL1, TWIST1, FOXP3, CTSB, MAPT, IL3, NCOA2, EDNRB, ELOA2, CIAO3, INVS, SLCO6A1, PTBP1, MYH7, CUL7, PAEP, RABIF, WNT7A, MYH9, PPP1CB, CCL3, FANCD2, BEND3, SOD2,
GADD45A, SERPINF2, PAX7, ELAVL1, CCNE1, PARN, LOC102723407, TPO, CREB3L2, UBE2S, LATS1, KLLN, CXCL11, CUL5, NFE2L2, HNF1B, IL18, CHEK1, CXCL1, CA7, ALPL, IDO1, MAPKAP1
